# stroke

Organism: Homo sapiens
Source: Harmonizome dataset GeneRIF Biological Term Annotations
Set type: biological term
Association: gene-biological term associations from literature-supported statements describing functions of genes
Measurement: association by literature curation

A sudden, nonconvulsive loss of neurologic function due to an ischemic or hemorrhagic intracranial vascular event. In general, cerebrovascular accidents are classified by anatomic location in the brain, vascular distribution, etiology, age of the affected individual, and hemorrhagic vs. nonhemorrhagic nature. (From Adams et al., Principles of Neurology, 6th ed, pp777-810). A group of pathological conditions characterized by sudden, non-convulsive loss of neurological function due to BRAIN ISCHEMIA or INTRACRANIAL HEMORRHAGES. Stroke is classified by the type of tissue NECROSIS, such as the anatomic location, vasculature involved, etiology, age of the affected individual, and hemorrhagic vs. non-hemorrhagic nature. (From Adams et al., Principles of Neurology, 6th ed, pp777-810)|A sudden, nonconvulsive loss of neurologic function due to an ischemic or hemorrhagic intracranial vascular event. In general, cerebrovascular accidents are classified by anatomic location in the brain, vascular distribution, etiology, age of the affected individual, and hemorrhagic vs. nonhemorrhagic nature (MeSH).|A sudden loss of neurological function secondary to hemorrhage or ischemia in the brain parenchyma due to a vascular event.|Tissue NECROSIS in any area of the brain, including the CEREBRAL HEMISPHERES, the CEREBELLUM, and the BRAIN STEM. Brain infarction is the result of a cascade of events initiated by inadequate blood flow through the brain that is followed by HYPOXIA and HYPOGLYCEMIA in brain tissue. Damage may be temporary, permanent, selective or pan-necrosis. (Experimental Factor Ontology, EFO_0000712)

Genes (428):
CD86, AQP4, IFNG, SELE, TLR4, CD47, TNF, LTB4R2, IRX4, ADRA2C, MAPK1, GSTA4, SMURF2, FOLH1, F13B, PLAUR, AGT, NPY, MANF, SELP, ITIH4, AVP, BDNF, HMOX1, SREBF1,
MTAP, MYBPC3, SERPINI1, S100A9, CXCL12, SERPINC1, LOX, IL1R1, TLR8, FMO3, HFE, TAC1, GCKR, SERPINA9, GDF15, AGTR1, MIR211, VKORC1, TCN2, C4B, MIR149, HP, MAPK3, MMP9, ALOX15,
GAS6, KL, NOX4, TCF7L2, HIF1A, KLKB1, CHI3L1, F2, ACE2, SGK1, ALCAM, CETP, COL1A2, IL10, IL6, HDAC9, IL10RB, MMP1, DEFB1, UGT1A1, DECR1, NOD1, SELL, GNB3, MIR124-1,
CYP4A11, HMGB1, NPPB, NPR3, GSTM1, AGER, HVCN1, ZC3H12A, INS, PRKAR1A, TSPO, PECAM1, MIR124-2, ADRB1, ICAM1, NPPA, LTC4S, MPO, PTGS1, MIRLET7B, GGCX, AHSG, NLRP3, CYBA, CD40,
APOB, MSTN, PLA2G7, LTA, THPO, HGF, IGF1, RAMP1, IL4, CST3, CDC42, IL6R, NOS2, EDNRB, APOE, C3, SERPINA5, DKK1, USF1, SLC8A3, MEPE, C5, MAPT, MIR21, EDN1,
ADD1, KALRN, CYP1A1, TNNI3, CP, GP9, NKX2-5, GJA4, DSP, PROC, CPB2, CCR2, HAVCR2, FAS, MMP2, IL33, ADRA2B, G6PD, EPHX2, IL18, NOTCH1, MBL2, CDKN2A, ENG, FGFR4,
IL4R, RAPGEF3, DDAH1, LPL, SELENOS, EPO, GHRL, ABO, CALCA, CSF2, ANGPT2, REN, ADA, ITGA4, APEX1, ABCA1, G6PC1, CKM, TF, GRIN1, IL6ST, APOM, FABP4, CYP2C9, ENPP4,
ENPP1, GRK2, KDR, CEACAM1, LTA4H, MIR223, MIF, MAT1A, PRKCH, ANGPT1, ATP13A2, PLA2G2A, NLGN1, ITGB3, CDKN2B-AS1, SREBF2, AGTR2, VEGFA, DCN, MTRR, SLC6A4, HTR1A, GCH1, GH1, CD14,
GHR, GOLGB1, PHACTR1, NAMPT, NQO1, GLA, ABCG8, ADAMTS13, ADM, PDE4D, VWF, ALDH1L1, CYP2C8, PDGFRB, LPA, ASIC1, SELPLG, APP, CAT, MIR196A2, PROZ, SERPINA3, ABCC8, APOA5, NR3C2,
NOS3, XBP1, CYP2J2, CD40LG, NTNG1, ADRA2A, ACAT1, ALOX5, MIR499A, CNR1, ABCC6, TLR2, ITGB2, F2R, PPARG, XRCC1, KIF5B, MMP10, IL10RA, ENO2, ARHGEF10, APOH, IGFBP1, FGG, ADA2,
CFH, PPARD, ANXA5, MMP12, GFAP, LEPQTL1, MMP13, IL1A, FGF23, ITGB1, THBD, CYP3A5, SERPINA1, CX3CR1, MIR16-1, FGB, JAK2, SERPINE1, IL16, CXCL16, FN1, KCNK17, CX3CL1, MMP3, FABP3,
SAA1, ADRB2, EZH2, UCP2, TGFB1, TP53, CXCL8, CASQ1, ADAM17, KITLG, GPX4, ERCC2, CYP4F2, HABP2, MGP, PRDX5, GABRA2, MFN2, PARK7, NINJ2, PDGFD, HBA1, LIF, IL5RA, IL1B,
CBS, F13A1, F12, ESR1, NOS1, INPP5D, SOD1, ALDH2, CCL11, RELA, F10, CYP11B2, CD28, STUB1, LTB4R, RNLS, F11, IGFBP3, F2RL2, F7, PSMB9, TTC7B, ITGA2, PROCR, IL20,
PCSK9, PTGS2, MIR30A, AOC3, ABCB1, MIR124-3, F5, CSF3R, CCL2, NLRP1, MAP3K14, TGFA, GSTP1, CLEC16A, LDLR, CARD8, NGB, GP6, RETN, F3, FGA, GP1BA, PON1, PAPPA, COL4A1,
FCGR2A, TRPM7, CRP, TNNI1, GZMB, CYP2C19, SPP1, MTHFR, ALOX5AP, NDRG2, MIR145, SERPINF2, PON2, VCAM1, SOD2, HMGCR, CDKN2B, HTR2A, MIR221, BRAP, GSTT1, PSMB7, CACNA1A, APOA1, ADIPOQ,
MIR126, PLAT, F8, FGF2, PARP1, KLK1, PRL, TNFSF14, GPX1, LEP, TNNT2, COL3A1, HSPA1A, ECE1, TNFSF4, DEFB4A, CXCL1, ROPN1, ITGA2B, ITGA5, ZFHX3, COMT, IL1RN, PITX2, UCP1,
NEWENTRY, PTX3, PLIN1, PSMA6, NOTCH3, ESR2, GPX3, CTLA4, SRSF3, TNFRSF11B, SERPINA12, CSF3, TFPI, TNFSF9, ROCK1, GSTO1, RAC1, S100B, TLR7, ALB, KLF2, NEFH, CELSR1, ACE, GGT1,
SPTBN5, MIR146A, SLC8A1
